neuron projection guidance (GO:0097485)
Rattus norvegicus, miEAA, GO Annotations indirect mature

microRNAs (1):
rno-miR-93-5p
